Organism: Homo sapiens
Source: GeneSigDB
Tissue: Breast
Study organism: Human
Platform: Custom cDNA Array
Source paper: PMID 15171711, Table31

Genes (52):
- AMD1 (adenosylmethionine decarboxylase 1)
- APOD (apolipoprotein D)
- ATP9A (ATPase phospholipid transporting 9A)
- C1QBP (complement C1q binding protein)
- CCND1 (cyclin D1)
- CCT5 (chaperonin containing TCP1 subunit 5)
- CKS2 (CDC28 protein kinase regulatory subunit 2)
- DKC1 (dyskerin pseudouridine synthase 1)
- DNAJA1 (DnaJ heat shock protein family (Hsp40) member A1)
- EGR1 (early growth response 1)
- EIF3B (eukaryotic translation initiation factor 3 subunit B)
- FEN1 (flap structure-specific endonuclease 1)
- FKBP4 (FKBP prolyl isomerase 4)
- FOS (Fos proto-oncogene, AP-1 transcription factor subunit)
- GNL1 (G protein nucleolar 1)
- H2AZ1 (H2A.Z variant histone 1)
- HAT1 (histone acetyltransferase 1)
- HBP1 (HMG-box transcription factor 1)
- HNRNPA2B1 (heterogeneous nuclear ribonucleoprotein A2/B1)
- HSP90AB1 (heat shock protein 90 alpha family class B member 1)
- HSPA5 (heat shock protein family A (Hsp70) member 5)
- HSPD1 (heat shock protein family D (Hsp60) member 1)
- IDS (iduronate 2-sulfatase)
- IER3 (immediate early response 3)
- IMP4 (IMP U3 small nucleolar ribonucleoprotein 4)
- IMPDH2 (inosine monophosphate dehydrogenase 2)
- LDHA (lactate dehydrogenase A)
- MAD2L1 (mitotic arrest deficient 2 like 1)
- MCM2 (minichromosome maintenance complex component 2)
- MCM7 (minichromosome maintenance complex component 7)
- MT1B (metallothionein 1B)
- MT1X (metallothionein 1X)
- MYC (MYC proto-oncogene, bHLH transcription factor)
- NCAPH (non-SMC condensin I complex subunit H)
- NME1 (NME/NM23 nucleoside diphosphate kinase 1)
- NOLC1 (nucleolar and coiled-body phosphoprotein 1)
- NOP56 (NOP56 ribonucleoprotein)
- NUCLEOLIN (nucleolin multifunctional protein)
- PA2G4 (proliferation-associated 2G4)
- PFKP (phosphofructokinase, platelet)
- PLOD2 (procollagen-lysine,2-oxoglutarate 5-dioxygenase 2)
- PNP (purine nucleoside phosphorylase)
- PPIB (peptidylprolyl isomerase B)
- RAN (RAN, member RAS oncogene family)
- RANBP1 (RAN binding protein 1)
- RRM1 (ribonucleotide reductase catalytic subunit M1)
- SEC23B (SEC23 homolog B, COPII component)
- SEC61B (SEC61 translocon subunit beta)
- SLC25A5 (solute carrier family 25 member 5)
- SRSF1 (serine and arginine rich splicing factor 1)
- STIP1 (stress induced phosphoprotein 1)
- ZFYVE26 (zinc finger FYVE-type containing 26)

Signature: Breast_Cicatiello04_52genes
Table 3 List of genes characterized by similar expression profiles in estrogen-stimulated ZR-75ú1 cells and serum stimulated human fibroblastsa aThe expression data from serum-stimulated fibroblasts were from Iyer et al. (1999) (http://genome-www.stanford.edu/serum/); bUniGene cluster number; cGenBank Accession number; destrogen-responsive gene cluster (Fig. 2); ePearson?s correlation coefficient  describing the degree of correlation between expression profiles in the two mitogen-stimulated cell lines within the first 24 h of stimulation. A threshold value of 0ú40 was selected arbitrarily  following visual inspection of the data; ffunction assigned according to Gene Ontology categories from LocusLink and/or GeneCards databases
